Gene list: olodaterol
Species: Homo sapiens
Database: Harmonizome dataset CTD Gene-Chemical Interactions
Description: A member of the class of benzoxazine that is 6-hydroxy-1,4-benzoxazin-3-one in which the hydrogen at position 4 is replaced by a (1R)-1-hydroxy-2-{[1-(4-methoxyphenyl)-2-methylpropan-2-yl]amino}ethyl group. Used (as its hydrochloride salt) for long-term treatment of airflow obstruction in patients with chronic obstructive pulmonary disease including chronic bronchitis and/or emphysema. (Chemical Entities of Biological Interest Ontology, CHEBI_82700)
Link: http://ctdbase.org/detail.go?type=chem&acc=C549647
Set type: chemical
Association: gene-chemical associations by manual literature curation
Measurement: association by literature curation

Genes (2):
EDN1, TGFB1
